Organism: Rattus norvegicus
Source: Gene Ontology annotations
Aspect: biological process
Evidence codes: IBA biological aspect of ancestor; IEA electronic annotation; ISO sequence orthology; ISS sequence or structural similarity

Genes annotated directly (6):
- Cln6 (CLN6, transmembrane ER protein): involved in, IBA; IEA; ISO
- Creg1 (cellular repressor of E1A-stimulated genes 1): acts upstream of or within, ISO
- Ppt1 (palmitoyl-protein thioesterase 1): involved in, ISO; ISS PMID:8895569
- Snapin (SNAP-associated protein): acts upstream of or within, ISO | involved in, IBA
- Tmem106b (transmembrane protein 106B): acts upstream of or within, ISO
- Vma12 (vacuolar ATPase assembly factor VMA12): involved in, ISS; IEA; ISO

Genes annotated directly: involved in, ISO (5):
Tmem9 Cln3 Cln5 Vma22 Vma21

Genes annotated directly: involved in, ISS; ISO (4):
- Atp6ap2 (ATPase H+ transporting accessory protein 2)
- Grn (granulin precursor)
- Lamp1 (lysosome associated membrane protein 1)
- Lamp2 (lysosome associated membrane protein 2)

GO term: lysosomal lumen acidification
Any process that reduces the pH of the lysosomal lumen, corresponding to an increase in hydrogen ion concentration.
Identifier: GO:0007042
Synonyms: lysosome pH reduction
Parent terms: is a vacuolar acidification
